GO term: regulation of ruffle assembly
Species: Canis lupus familiaris
Database: Gene Ontology annotations
Description: Any process that modulates the frequency, rate or extent of ruffle assembly.
Identifier: GO:1900027
Synonyms: regulation of membrane ruffle formation; regulation of membrane ruffling
Parent terms: is a regulation of plasma membrane bounded cell projection assembly
Regulates: regulates ruffle assembly
Child terms with annotated genes: negative regulation of ruffle assembly (1); positive regulation of ruffle assembly (9)
Aspect: biological process
Evidence codes: IBA biological aspect of ancestor; IEA electronic annotation

Genes annotated directly (4):
- CAV1 (caveolin 1): involved in, IEA
- CORO1C (coronin 1C): involved in, IEA
- RCC2 (regulator of chromosome condensation 2): involved in, IEA
- SH3YL1 (SH3 and SYLF domain containing 1): involved in, IBA; IEA

Further genes annotated to more specific terms (10):
ARHGAP24, COBL, DEF8, EPS8, EPS8L1, EPS8L2, EPS8L3, HRAS, NDEL1, PLEKHM1
